Organism: Homo sapiens
Source: ChEA3 tissue library, circulatory
Content: genes co-expressed with the factor in samples of this tissue

Co-expressed genes (300):
QNG1, ATP2B1, ARMH1, TP53AIP1, RPS29P6, AC096649.1, RP11-318G8.1, C3AR1, RP11-34P1.4, LPAL2, CFAP52, GCH1, HIGD1AP10, RPL31P59, USP9YP3, RPL34P33, DOK2, ZAP70, CTC-550B14.1, RPL21P40, AC015977.5, RP11-366L18.1, RP11-764I5.1, CTC-463N11.1, RP11-104C4.6,
RP11-666A8.11, RP11-321A17.3, RPL36AP53, CRTAM, CYCSP46, PSTPIP1, BEST2, SP140, FUT6, AL121657.4, AF165138.7, RP11-157L10.1, AC093106.4, BICDL1, PDCD5P2, DSG3, S100A8, RPL21P42, AC068538.2, AC005786.3, RPL35P8, RP11-510M2.7, RPL39P, RP11-25H11.1, FCER1A,
TNFRSF4, RP11-57G10.1, NIFKP3, AC006445.7, RP11-213N20.1, TMEM210, RPL23AP8, RPL21P23, RP3-455J7.3, CELA2A, FLJ42102, RP1-6P5.2, MIA2, RP11-108B14.4, EIF5P1, LYPD3, COX7CP1, RP11-216N21.1, NPM1P33, RP11-124G5.1, AC004824.1, AC004824.2, CCL15, SEM1P1, KRT18P59,
RPSAP24, RP11-436J20.1, SLC6A11, RP11-191L9.5, LYLDT1, AC083863.5, RPL27AP, RP11-631M6.2, CARM1LP, CFHR3, HCK, RP11-451M19.2, COX4I1P2, ACER1, XX-CR54.1, FLACC1, C2orf80, RP11-447H19.4, CYCSP55, FRG1KP, RP3-399J4.2, CTD-3141N22.1, RP11-57G22.1, RP11-478C6.4, NSRP1P1,
AC006445.6, AC005086.1, FMO4, RPS27P15, RPL21P103, HNF1A, RP11-360O19.5, NPM1P42, FPR2, GNG5P3, OR8S1, AC017079.4, CFAP96, RFX4, AC073325.2, RP11-144C15.1, RP11-118F2.2, CYP2F1, CXorf65, RP11-343B5.1, AMZ2P2, RPL37P23, RP11-641C17.1, AL355480.3, RPS12P2,
RP11-275I14.2, RP11-120J4.1, SH2D1A, RP11-463H24.1, ARSF, RP11-178C3.6, ALG10, TAGAP, RP11-389O22.5, RP11-115D7.3, RP11-216P16.6, RP11-438P9.1, RP3-403A15.1, NPM1P2, RPS12P24, MRPL37P1, HNRNPA1P3, AB019441.29, AC000081.2, RP11-206L10.8, AC098828.3, PABPC1P3, PDCD1, CLEC4A, MYO1G,
RP11-147K6.2, RP11-259P15.1, RP11-496H1.1, AC090154.1, RPS17P8, RP3-522D1.2, CTLA4, AC093716.1, TSPAN32, TBCAP3, RP11-829H16.5, ARL4AP1, NPIPA3, TRPM6, SEPTIN7P3, RPL23AP44, AC011816.1, PIWIL3, RP11-72H11.1, HIF1AP1, TRAJ53, AL138479.3, HSPE1P18, RP11-537I16.2, RFPL2,
RPL21P126, CBX1P2, TMEM239, RPL41P2, HPCAL4, AK7, AC010150.1, CD1C, RP11-481E4.1, APOOP5, ATP13A5, CLECL1, RP11-454H13.1, RPL21P107, AC254995.1, RP11-563H6.1, TRAJ26, RP11-187E13.3, EDARADD, AC016691.2, XXBAC-BCX105G6.12, RAD1P2, CH17-262O2.2, FAM209B, ABCG5,
CCNT2P1, CALCB, RP3-437C15.1, TRBV14, RPL30P1, RP11-209A2.1, KB-1410C5.4, OFD1P13Y, RP13-235E23.1, AC087651.2, SUMO1P1, IL27, AF277315.13, RP11-734C14.2, TRAV26-1, RP3-323K23.3, AC072052.7, PABPC1P5, AC208162.1, AC225828.1, AC254847.1, RP11-640N20.1, CCDC77, IPMKP1, NPAP1P3,
ZNF165, RPL10AP5, RP11-161H23.8, RPL34P23, OR5K2, MYL6P1, H2BW1, EIF1P4, RP11-328L11.1, RP11-270C12.3, CYP2W1, RPL23AP46, RP11-310N16.1, ZNF257, CRIP1P2, TRAV13-1, ABHD17AP3, FXYD7, RP11-193F5.4, HPGDS, CCL19, CTD-2017D15.1, FGF21, AL353898.1, MYL11,
AIPL1, RP11-307O1.1, AKR1C7P, TNFRSF18, CTSG, CCT4P2, RP11-511B7.1, RP11-439K3.4, RP5-1053E7.2, RP11-425L10.1, RPL7P29, EIF1P3, RPS20P32, RP11-767N6.2, CTD-2301A4.1, RP13-483F6.2, CRIP1P4, C9orf50, RP11-490K7.4, ASIC4, GALNTL5, RP4-539M6.18, CH17-472G23.2, RPL35P9, P2RY8,
RP11-77K12.7, ZNF101P2, RPL21P13, RP11-753C18.8, RP11-331G2.6, ARL6IP1P3, NAMPTP1, EEF1A1P39, RP11-262M14.2, PNLIPRP1, SMPD4P1, RP4-612B18.1, COXFA4P2, RPL38P4, AL928654.7, RP11-356M17.1, RP11-249C24.12, H2BW2, HSPE1P7, NIPA2P2, RPL7AP12, RPS29P13, CTD-3214H19.12, SNRPGP1, KRASP1

Transcription factor: ZNF217 (zinc finger protein 217)
